GO0016628 oxidoreductase activity acting on the ch ch group of donors nad or nadp as acceptor
Rattus norvegicus, miEAA, miRWalk GO mature

microRNAs (1):
rno-miR-7a-5p
